Organism: Homo sapiens
Source: Gene Ontology annotations
Aspect: biological process
Evidence codes: IDA direct assay; IEA electronic annotation; IMP mutant phenotype; ISS sequence or structural similarity

Genes annotated directly (5):
- DPYSL5 (dihydropyrimidinase like 5): involved in, IMP PMID:33894126
- GORASP1 (golgi reassembly stacking protein 1): involved in, IMP (occurs in cerebellar granule cell) PMID:21572988
- RAPGEF2 (Rap guanine nucleotide exchange factor 2): involved in, IDA PMID:16272156; IEA
- TRPC5 (transient receptor potential cation channel subfamily C member 5): involved in, IEA
- YWHAH (tyrosine 3-monooxygenase/tryptophan 5-monooxygenase activation protein eta): involved in, ISS

GO term: negative regulation of dendrite morphogenesis
Any process that stops, prevents, or reduces the frequency, rate or extent of dendrite morphogenesis.
Identifier: GO:0050774
Synonyms: down regulation of dendrite morphogenesis; down-regulation of dendrite morphogenesis; downregulation of dendrite morphogenesis
Parent terms: is a negative regulation of cell projection organization; is a regulation of dendrite morphogenesis; is a negative regulation of neurogenesis
Regulates: negatively regulates dendrite morphogenesis
